Pathway: Notch
Species: Homo sapiens
Database: NetPath, ConsensusPathDB

Genes (58):
AKT1, APH1A, APH1B, APP, CIRSR, CUL1, DLL1, DLL3, DTX1, EP300, FBXW7, FHL1, GSK3B, HDAC1, HDAC2, HES1, HES6, ITCH, JAG1, JAG2, JAK2, KAT2B, LEF1, LFNG, MAGEA1,
MAML1, MAML2, MAML3, MAPK1, MAPK3, MFNG, NCOR1, NCOR2, NCSTN, NFKB1, NOTCH1, NOTCH2, NOTCH3, NOTCH4, NUMB, PIK3R1, POFUT1, PSEN1, PSEN2, PSENEN, RBPJ, RBX1, RELA, RING1, SAP30,
SKP1, SKP2, SNW1, SPEN, SRC, STAT3, TCF3, YY1
